Transcription factor: BAZ2A (bromodomain adjacent to zinc finger domain 2A)
Species: Homo sapiens
Database: ChEA3 tissue library, lymphatic
Content: genes co-expressed with the factor in samples of this tissue

Co-expressed genes (300):
KDM2A, RBM33, SETD1B, GTPBP1, POM121C, ARID1A, PHF12, CHST11, KMT2D, SEMA4D, KANSL1, SIDT1, SMCR8, ETS1, PRRC2B, SRRM2, CREBBP, JADE2, PHC3, PRPF8, SMARCC2, BRWD3, PRRC2C, BRD2, EP400,
RNF44, IKZF1, MARF1, AKNA, SETD5, TRIM38, POM121, TRAPPC10, SIK3, ATXN1, CCDC88C, ADAR, DIDO1, TMEM131, MLLT6, USP42, ANKRD11, FNBP1, UBXN7, EP300, ZNF142, SYNRG, CYTH1, KMT2A, CHD2,
SSH2, SMAP2, PACS1, ZMYM3, RAPGEF1, POU2F1, DOCK8, SIN3A, ASB16, KIF21B, RPRD2, UBAP1L, UNKL, MADD, NDST2, TRRAP, ATM, KAT6A, SCAF8, ATXN7L1, TNRC6B, MECP2, DUSP8P5, PTPRC, PLEKHG2,
TRANK1, DDX17, BPTF, LAPTM5, WIPF1, BICRAL, ZZEF1, ANKHD1, ZFC3H1, ANKMY1, ZBTB4, MEF2D, CBL, ABCC1, FNBP4, EDEM1, TMEM106A, USF3, NLRC5, SERTAD2, FBRS, NR2C2, KDM2B, SF1, TAB2,
ZC3H12D, ZBTB25, DNHD1, TRIM62, FAM78A, SON, CPSF7, GGA3, PRR14L, HELB, SIDT2, ELK4, GVINP1, DDI2, MED12, ADA2, LPAR5, MSL2, GMIP, TLE3, KDM4C, RAB11FIP4, ITPKB, QRICH1, PCNX3,
TRIM66, ARID1B, ADCY7, PHF21A, CXCR4, PI4KA, FOXJ2, ZCCHC2, TATDN2, N4BP1, GATAD2B, FAM53B, SMG1, SNRNP200, SMCHD1, BRD4, IQCN, UBR4, P2RY10, SEC16A, ZNF318, SZT2, PCF11, TRIM14, ZBTB24,
KHNYN, DENND4A, ASXL2, EZH1, REL, SETD2, TBL1X, CDK13, MAVS, ZNF646, CTD-2010I16.1, IKZF3, GGA2, VPS39, TUT4, AC093162.5, ATXN7, MBP, FAM117B, GPATCH8, ASH1L, ZNF740, CBFA2T2, MAU2, PRRC2A,
DCAF5, RFX7, INPP5D, EMSY, CLASP1, RNF38, LNPEP, IL10RA, MPHOSPH8, AC002400.1, ZNF592, ZNF641, OGT, ANKHD1-EIF4EBP3, PPP1R3E, PCNX2, LINGO3, PIKFYVE, DNAH1, RFFL, EPB41, ZBTB40, PRR12, BRPF3, ZXDC,
KLF13, ANKRD44, ZC3H18, PRDM2, CXorf38, CRTC2, CFLAR, BTN3A1, CDC42SE2, SBF1, OGA, RSF1, SECISBP2, ACIN1, SMG7, TEP1, BCL9L, MAML1, KMT2E, SP1, SRCAP, ZNF585B, AMPD3, MYO9B, ZNF296,
ELF1, PPM1K, ARHGEF1, FCMR, KMT2B, MAGOH2P, FOXO1, NKTR, LENG8, BTN3A3, RP11-274B21.1, PHF8, MAP3K12, BOD1L1, AFF1, PAG1, ZNF767P, ALOX12, RESF1, RP4-816N1.8, HTT, CHD8, TRIM22, SPG11, POGZ,
LPIN1, COL19A1, EIF4EP1, MGAT5, ST6GAL1, TRAF3, ABCC10, MAP3K14, NLRP1, PABPC1, SF3A1, POLG2, LRP10, ATXN1L, GPR132, CTB-133G6.1, ATXN2L, LAX1, ADNP, MR1, PSD4, STK10, ZNF384, SLC25A53, ARL17A,
NPIPB4, RP11-534L6.3, BTLA, SMAD3, SPEN, C12orf76, ZC3HAV1, DENND4B, LFNG, C12orf42, CRKL, FOXK1, QSOX2, DOCK10, FCRL1, BCORL1, ASB1, TREML2, CTD-2207O23.3, WASF2, ANKRD52, CRYBG1, ARL10, RNF213, ITPR1
